# TIGAR

Organism: Homo sapiens
Source: miEAA, miRTarBase mature

microRNAs (53):
hsa-miR-122-3p, hsa-miR-1247-3p, hsa-miR-1285-5p, hsa-miR-1304-3p, hsa-miR-1306-5p, hsa-miR-188-5p, hsa-miR-193a-3p, hsa-miR-193b-3p, hsa-miR-1976, hsa-miR-204-5p, hsa-miR-211-5p, hsa-miR-219b-3p, hsa-miR-26b-5p, hsa-miR-302f, hsa-miR-3190-5p, hsa-miR-34a-5p, hsa-miR-3614-5p, hsa-miR-3689d, hsa-miR-377-5p, hsa-miR-3925-3p, hsa-miR-3926, hsa-miR-4279, hsa-miR-455-3p, hsa-miR-4642, hsa-miR-4668-3p,
hsa-miR-4698, hsa-miR-4714-3p, hsa-miR-4722-3p, hsa-miR-4740-3p, hsa-miR-498-5p, hsa-miR-515-5p, hsa-miR-5197-5p, hsa-miR-519e-5p, hsa-miR-548s, hsa-miR-605-5p, hsa-miR-6086, hsa-miR-6134, hsa-miR-627-3p, hsa-miR-629-3p, hsa-miR-6499-3p, hsa-miR-6500-3p, hsa-miR-6516-5p, hsa-miR-6727-3p, hsa-miR-6747-3p, hsa-miR-6807-5p, hsa-miR-6832-3p, hsa-miR-6851-5p, hsa-miR-6866-3p, hsa-miR-6870-3p, hsa-miR-6880-5p,
hsa-miR-766-3p, hsa-miR-7847-3p, hsa-miR-8063
